microRNA set: cellular response to inorganic substance
Species: Homo sapiens
Database: miEAA, miRPathDB GO Biological process mature

microRNAs (19):
hsa-miR-101-3p, hsa-miR-130a-3p, hsa-miR-132-3p, hsa-miR-133b, hsa-miR-138-5p, hsa-miR-153-3p, hsa-miR-155-5p, hsa-miR-199a-5p, hsa-miR-200c-3p, hsa-miR-203a-3p, hsa-miR-21-5p, hsa-miR-223-3p, hsa-miR-34a-5p, hsa-miR-378a-3p, hsa-miR-451a, hsa-miR-663a, hsa-miR-668-3p, hsa-miR-9-3p, hsa-miR-9-5p
